Organism: Homo sapiens
Source: miEAA, NPInter mature

microRNAs (2):
- hsa-miR-520f-3p
- hsa-miR-218-1-3p

microRNA set: NONHSAG034058
